Gene set: Pausing and recovery of Tat-mediated HIV elongation
Species: Homo sapiens
Database: Harmonizome dataset Reactome Pathways
Link: http://www.reactome.org/PathwayBrowser/#/R-HSA-167238
Set type: pathway
Association: protein-pathway associations from curated pathways
Measurement: association by literature curation

Genes (31):
CCNT1, CDK9, CTDP1, ELL, ELOA, ELOB, ELOC, GTF2F1, GTF2F2, NELFA, NELFB, NELFCD, NELFE, POLR2A, POLR2B, POLR2C, POLR2D, POLR2E, POLR2F, POLR2G, POLR2H, POLR2I, POLR2J, POLR2K, POLR2L,
SSRP1, SUPT16H, SUPT4H1, SUPT5H, TAT, TCEA1
